Organism: Rattus norvegicus
Source: Rat Genome Database disease ontology annotations
Evidence codes: ISO sequence orthology

Genes annotated directly (10):
- Timp2 (TIMP metallopeptidase inhibitor 2): ISO from CTD PMID:24142982
- Il6 (interleukin 6): ISO from CTD PMID:21357438
- Ifng (interferon gamma): ISO from CTD PMID:21357438
- Cxcr3 (C-X-C motif chemokine receptor 3): ISO from CTD PMID:21357438
- Il1rn (interleukin 1 receptor antagonist): ISO PMID:8325116
- Msln (mesothelin): ISO from CTD PMID:23277285
- Ccl2 (C-C motif chemokine ligand 2): ISO from CTD PMID:10923243
- Tgfb1 (transforming growth factor, beta 1): ISO from CTD PMID:24142982
- Tnc (tenascin C): ISO from CTD PMID:10950882
- Il4 (interleukin 4): ISO from CTD PMID:21357438

Further genes annotated to more specific terms (111):
Aars2, Abca3, Ace, Ace2, Acta1, Ada, Alox5, Anxa1, Bap1, Bcorl1, Bdkrb1, Bdkrb2, Birc5, Birc7, C3, Cat, Ccl11, Ccl22, Ccl25, Ccl5, Ccr2, Ccr3, Ccr5, Cdkn2a, Chrna1,
Chrna7, Col2a1, Col3a1, Col5a1, Col6a3, Creld1, Csf1r, Csf3, Cxcl1, Cxcl10, Cxcl2, Cxcl9, Dicer1, Dnah11, Dnmt3a, Ednra, Elane, Elk3, Emx2, Esr1, Ezh2, Fbn1, Fgf9, Flcn, Foxp3,
Gja1, Gldn, Hmox1, Icam1, Idua, Il10, Il15, Il17a, Il1b, Il27, Il2rg, Il33, Il7r, Itga9, Kcnj2, Kdm6a, Kras, Mif, Mir192, Mir193a, Mir200b, Mlh1, Mmp2, Mmp9, Mpo,
Msh2, Ncoa2, Neb, Nf2, Nfe2l2, Nos2, Notch1, Notch2, Pkd1l1, Pla2g6, Plau, Ptafr, Ptgs2, Ptpn11, Rad21, Rit1, Rpl3l, Selp, Serpine1, Setd2, Slc7a5, Smo, Sos1, Spp1, Tbck,
Tbx15, Tlr4, Tnf, Tp53, Trem1, Trpv4, Tubb5, Unc13d, Xiap, Yy1, Zeb2

Disease: pleural disease
A thoracic disease which may involve inflammation of pleura, collection of air within the pleural cavity, abnormal collection of pleural fluid, abnormal growths on the pleura (pleural tumor) and pleural plaques. The main causes of pleural diseases including pleural effusions are congestive heart failure, malignancy, parapneumonic infections and pulmonary embolism.
Identifier: DOID:1532
Synonyms: disorder of pleura; non-neoplastic pleural disease; pleural diseases
Parent terms: is a lower respiratory tract disease
Child terms with annotated genes: pleurisy (36); pleural tuberculosis (12); pneumothorax (18); pleural empyema (3); pulmonary blastoma (5); Pleural Neoplasms (25); Pleural Effusion (25); Chylothorax (11)
